MTPN
Homo sapiens, miEAA, miRTarBase mature

microRNAs (53):
hsa-miR-1236-3p, hsa-miR-130b-5p, hsa-miR-136-5p, hsa-miR-448, hsa-miR-122-5p, hsa-miR-4671-3p, hsa-miR-503-5p, hsa-miR-29a-5p, hsa-miR-5581-3p, hsa-miR-329-3p, hsa-miR-1284, hsa-miR-1228-3p, hsa-miR-130a-3p, hsa-miR-4723-3p, hsa-miR-3941, hsa-miR-3136-5p, hsa-miR-6872-3p, hsa-miR-603, hsa-miR-4789-5p, hsa-miR-6804-3p, hsa-miR-454-3p, hsa-miR-130b-3p, hsa-miR-124-3p, hsa-miR-8485, hsa-miR-362-3p,
hsa-miR-1323, hsa-miR-301a-3p, hsa-miR-6769b-3p, hsa-miR-374c-5p, hsa-miR-3666, hsa-miR-6800-3p, hsa-let-7c-3p, hsa-miR-375-3p, hsa-miR-4513, hsa-miR-301b-3p, hsa-miR-548o-3p, hsa-miR-6857-3p, hsa-miR-500a-3p, hsa-miR-655-3p, hsa-miR-203a-3p, hsa-miR-331-3p, hsa-miR-382-5p, hsa-miR-5690, hsa-miR-6855-3p, hsa-miR-4439, hsa-miR-6515-3p, hsa-let-7b-5p, hsa-miR-3183, hsa-miR-1185-5p, hsa-miR-589-3p,
hsa-miR-21-5p, hsa-miR-4295, hsa-miR-20a-3p
